Sjogren-Larsson syndrome
Homo sapiens, Enrichr library Rare Diseases AutoRIF ARCHS4 Predictions

Set type: genes associated with a disease
Resource: https://amp.pharm.mssm.edu/geneshot/

Genes (200):
HAO1, GJB6, CPB2, UROC1, C3P1, SLC2A2, RBP5, ALB, PKP1, DSC3, NR1I2, LGALS7B, AGXT2, ITIH4, CALML5, EPS8L2, SERPINA4, TAT, CYP2A6, CLDN1, INHBC, AGXT, RP5-966M1.6, ARG1, F13B,
SERPINC1, BHMT2, BHMT, NAT2, SEC16B, C9, HAO2, HR, DSC1, SERPINA1, GYS2, FGB, NECTIN1, C1orf115, TMT1A, ASGR2, RXRA, GLYATL1, HABP2, PPL, F2, C8B, ABCG8, KRT10, CYP2C8,
PC, CYP4F2, ACSM2A, SLC28A1, LYPD3, C4A, UGT2B7, SACK1G, AFM, ADH1C, DSP, H6PD, FMO3, MAT1A, A1CF, BAAT, APOC1, C1S, JUP, ORM2, CYP2C18, CYP4A22, APOC3, IFFO2, ORM1,
CYP2E1, ACSM2B, GJB1, UGT1A4, AKR1C4, PERP, CFHR2, DPYS, CES2, G6PC1, PKP3, POR, GJB3, CFH, ADH1A, MBL2, PLGLB2, SLC25A47, F9, CES1, POF1B, APOA5, ADIPOR2, KRT6A, ITIH3,
HSD17B6, SFN, ALDH4A1, AOX1, TSKU, GJB5, PCK2, OTC, AMBP, FGL1, RP4-608O15.3, LAD1, SELENOP, FTCD, HPN, DMKN, KRTDAP, AADAC, KNG1, TRIM29, RETSAT, BOK, ADH6, CYP4A11, ADH4,
PON1, EHHADH, SLCO1B1, SDC1, VTN, GLYAT, MST1, FGG, HNF4A, CYP4F12, ENTPD5, ANGPTL3, TP63, SLC27A2, PROC, EPHX1, AQP3, LCE2B, CYP8B1, C8A, C6, HPD, FLG2, ADH1B, HGD,
PAH, LORICRIN, ANG, LGALS7, PRODH2, ACSM5, TMPRSS6, PLG, TMBIM1, HPR, MTARC2, UGT1A9, HRG, SLC22A7, ZNF750, F11, PCK1, MTND4P20, UGT2B4, C4BPA, TDO2, ACOX2, UGT2B10, ITIH1, SAA4,
CERS3, HAL, SLC38A3, APOC4-APOC2, APOH, CNOT12, TF, ACOT12, CYP2D6, SHMT1, MAOB, GJB2, GPT, NR1H4, GBP7, CFB, IRF6, KPLCE, SLC22A1, CFHR5, CYP2C9, HPX, RBP4, SERPINF2, FGA
